Organism: Mus musculus
Source: CellMarker 2.0
Tissue: Blood
Condition: normal

Marker genes (13):
- B2m (beta-2 microglobulin): experiment (PMID 22888050)
- Bmp4 (bone morphogenetic protein 4): experiment (PMID 22888050)
- Brachyury: experiment (PMID 22888050)
- Fgf4 (fibroblast growth factor 4): experiment (PMID 22888050)
- Lif (leukemia inhibitory factor): experiment (PMID 22888050)
- Lifr (LIF receptor alpha): experiment (PMID 22888050)
- MURK: experiment (PMID 34225769)
- Nanog (Nanog homeobox): experiment (PMID 22888050)
- Pou5f1 (POU domain, class 5, transcription factor 1): experiment (PMID 22888050)
- Sox2 (SRY (sex determining region Y)-box 2): experiment (PMID 22888050)
- Stat3 (signal transducer and activator of transcription 3): experiment (PMID 22888050)
- Tert (telomerase reverse transcriptase): experiment (PMID 22888050)
- Zfp42 (zinc finger protein 42): reported as Rex1; experiment (PMID 22888050)

Cell type: Embryonic stem cell, Blood
Cell Ontology: CL:0002322
Papers: Evaluation of unrestricted somatic stem cells as a feeder layer to support undifferentiated embryonic stem cells. Molecular reproduction and development 2012 (PMID 22888050) | Coordinated changes in gene expression kinetics underlie both mouse and human erythroid maturation. Genome biology 2021 (PMID 34225769)
